microRNA set: Unblocking of NMDA receptors glutamate binding and activation
Species: Homo sapiens
Database: miEAA, miRPathDB Reactome mature

microRNAs (1):
- hsa-miR-1276
